# regulation of cell differentiation involved in tissue homeostasis

Organism: Drosophila melanogaster
Source: Gene Ontology annotations
Aspect: biological process
Evidence codes: IGI genetic interaction; IMP mutant phenotype

Any process that modulates the frequency, rate or extent of cell differentiation that contributes to the maintenance of a steady state of a cell type within a tissue.

Genes annotated directly (2):
- Atg16 (Autophagy-related 16): involved in, IGI with robo2 PMID:28982685; IGI with sli PMID:28982685; IMP PMID:28982685
- Rab19 (Rab19): involved in, IMP PMID:28982685

Identifier: GO:0060786
Parent terms: is a regulation of cell differentiation; part of homeostasis of number of cells within a tissue
